FOXN3 (forkhead box N3)
Homo sapiens, ChEA3 tissue library, fibroblast

Content: genes co-expressed with the factor in samples of this tissue

Co-expressed genes (300):
KDM5B, LRBA, FREM2, PCDHAC1, KIF1B, UBR5, FAM131B, TET1, GRK3, KIF1A, ZNF608, ZNF609, FNBP1L, JARID2, IQGAP2, FZD3, ARFGEF1, CECR2, CHD8, ADGRL1, RP3-403A15.5, PBX1, TCF20, ZNF532, ADCY1,
USP9X, GABRQ, NAP1L2, MAP3K9, PREX2, FAT3, ALMS1, SEPTIN3, HOMER1, ATF7IP, RP11-443I9.1, TBC1D16, NELL2, VASH2, XPR1, FAM169A, CCNI, ZNF462, PPP1R16B, LRRC8B, ARFGEF3, RRAGD, NRP2, PEX1, TRIM71,
IL17RD, STRBP, SEMA6A, ATP8A1, ZMYM2, SALL4, ROBO1, ZNF423, JMJD1C, CLXN, RYR2, BPTF, APOC4-APOC2, DICER1, CCND2, BEND4, CGNL1, AL360294.1, AFDN, MDN1, SCAMP5, LIN28A, CDS1, AC006978.6, CCDC88C,
TRMT112P6, MYCN, SALL2, GRID2, GRIP1, GABRB3, NSD1, PSMA6P2, ARID3B, WNK3, ZFYVE26, CELSR3, CXADR, RCOR2, KIF21B, UBE4B, TMEM132B, PPM1L, PGM2L1, CRIPTO, MMD, RIMS4, RAB11FIP4, SOBP, N4BP3,
ADD2, MBTD1, LARGE1, KDM1A, TEX15, EPB41, EP300, AC016700.4, PHF3, MEX3A, CACNA1B, SORL1, PHC1, RMND5A, EIF4EBP2, MAP7, FHIP1A, SNN, P2RY1, ITSN1, BMF, ACVR2B, TRIM24, GOLGA2P7, CHD4,
STAG3L2, AASS, GTPBP1, JPH3, ANP32BP1, PCDHA11, PDZD4, DUSP16, ADGRV1, PKD1P6, IGF2BP1, MTOR, ADAM22, CAMKV, L1TD1, POU2F1, USP44, ESRP1, FGF19, SPTBN2, LRIG1, CACHD1, USP28, SNRPN, JADE1,
MYH10, EIF4B, RASL11B, LAPTM4B, ZDBF2, DNMT3B, EPB41L4B, ADGRL2, HNRNPA1P63, F11R, KTN1, KCNG3, DCLK1, TUBB2B, LIN28B, CELF1, WDFY3, KIF5C, TTC9, STOX2, TC2N, DOCK3, PHF21B, PUM1, PANK3,
AP4S1, TLE1, OGDHL, BRSK1, FOXO1, EVL, GLDC, ZNF525, RP4-725G10.3, ACACA, BCR, PRKCQ, KDF1, CRIP3, ZNF470, CBLC, ZDHHC22, MIB1, N4BP2, SYT6, PHLPP1, RCC2, ARVCF, LMTK3, INPP5F,
RBM47, GTF3C1, NRXN1, BRSK2, GCNT2, BCL9, SMARCA5, TMEM151B, FGFR2, ZNF619, ZNF398, SEPHS1, MLPH, ADCY2, NKAIN1, PNMA3, TERF1, PTPRD, BCL2L11, PCDHA10, MATR3, RIMS3, ANKRD17, SCAF8, SORBS1,
PTPRS, CRACD, EMC10, GNAL, CALB1, TOP2B, COBL, PNMA8A, STRN, BLTP1, TMEM125, RESF1, TRIM69, ESRP2, TCEAL2, ANOS1, WNK2, SYT1, PRKX, LRATD1, GALNT17, DDX17, REPS1, AIF1L, PPM1E,
MAL2, CLASP2, COL25A1, CNTN1, MED12L, KDM5C, SLC30A3, MEX3C, RANBP2, CHD7, ENTREP1, AP1M2, IGSF9B, CDH3, CSRNP3, FRAS1, DENND1C, XKR7, KDM6A, CD24, PPM1H, SINHCAF, CBX2, KLKB1, ITM2A,
ANK2, ZNF850, IGSF21, VRTN, KSR1, VWDE, PLA2G3, LRRN1, NBEAL2, NANOG, CRMP1, ABCB9, PCDHA12, ARHGAP32, UBR4, UNC13A, PROM1, TNIK, MYSM1, ZNF204P, PTGES3P1, MGA, LCK, SMARCC1, ANKRD18CP
